# ceramide-1-phosphate phosphatase activity

Organism: Canis lupus familiaris
Source: Gene Ontology annotations
Aspect: molecular function
Evidence codes: IEA electronic annotation

Catalysis of the reaction: ceramide-1-phosphate + H2O = ceramide+ phosphate.

Genes annotated directly (1):
- PLPP3 (phospholipid phosphatase 3): enables, IEA

Identifier: GO:0106235
Parent terms: is a lipid phosphatase activity
